Disease: spermatogenic failure 75
Species: Xenopus tropicalis
Database: Alliance of Genome Resources disease annotations
Description: A spermatogenic failure characterized by nonobstructive azoospermia resulting from maturation arrest at the spermatocyte stage that has material basis in homozygous or compound heterozygous mutation in the SHOC1 gene on chromosome 9q31.3.
Identifier: DOID:0070574
Synonyms: SHOC1-RELATED CONDITION; SPGF75
Parent terms: is a autosomal recessive disease; is a spermatogenic failure
Evidence codes: IEA electronic annotation

Associated genes (1):
- shoc1 (shortage in chiasmata 1): implicated via orthology, IEA based on SHOC1 (Hsa)
